TIGD7 (tigger transposable element derived 7)
Homo sapiens, ChEA3 tissue library, endocrine glands

Content: genes co-expressed with the factor in samples of this tissue

Co-expressed genes (300):
VN1R108P, DNAAF8, MAP6D1, CCER2, HNRNPRP1, TSSK1A, C1QTNF12, CTD-3162L10.5, MTCO1P55, RPS20P33, RP11-143H17.1, RP11-536P16.2, RP11-269G24.8, CT45A11P, GGTA2P, HMGB1P19, ERAS, PNLIPRP2, RP11-446E9.1, RP11-792A8.1, GSTA8P, RP11-101E5.7, ELOBP4, HGFAC, SLC35A2,
RP11-676B18.2, KCNE5, SPINK8, NXT2, CTD-2218K11.3, DFFBP1, GPR50, DUXAP3, RP11-345J4.1, RP11-330C7.3, RP6-149D17.1, AC007237.2, OR52T1P, PPP2R2A, TRMT61A, RP11-310H4.6, RP11-569D9.5, PNRC2, PA2G4P4, PCMTD1P3, MDGA2, CTB-1048E9.7, SPIN3, RP11-51L5.5, PRPF38A,
CTC-359D24.3, CCNE1, SDAD1P1, RP11-281P11.1, MTND6P18, TMEM164, RAD54L, USPL1, SLC9A6, RTL9, CDK7P1, MTND5P16, DUSP8P5, ABBA01000934.1, CH17-184J24.1, ULBP3, VEZF1, C5orf24, PALS1, RP11-111F5.6, SH3RF1, MMGT1, TASP1, MTCO3P45, THAP12,
RP11-403E24.1, RPRD1B, KIF24, PLAGL2, CERT1, MAP10, ZNF443, SPMAP2L, LHCGR, KATNA1, MTCO3P39, MAGT1, MTCO3P16, PURB, RP11-14C10.2, ARMCX5, EIF4H, SEC61A2, ZBTB33, ZNF146, RABGEF1, PSEN1, ALG2, CCNT1, CRIPTOP6,
SCML1, ALKBH1, UBTD2, KLHL26, ZNF155, HIGD1B, ZNF649, RP11-5P18.1, COX10, RP11-218C23.1, CDK14, FBXO33, MTND3P16, NFYA, KMT5A, RP11-420A21.1, ZFYVE1, PSMD10P1, ZFP28, AC007256.5, THAP5P1, AC093162.5, ATG3, MOAP1, VN1R110P,
AFTPH, SHLD2, NXPE1, CLRN3, DYNLT2, TLCD3A, ARHGAP5, AKAP9, RBM27, MTPN, MARCHF7, FERMT2, HBP1, ZNF441, LAMP2, BRAF, RP11-213G2.3, CYP27B1, ZNF10, ZNF148, B3GALT2, CDC42, RP11-8L18.2, SEC24A, RFX3,
CELF1, LIN54, ZNF672, RP3-401D24.1, ZBTB11, FMR1, RCOR1, XKR6, GAS2, DEFB108B, TMBIM6, ZSCAN20, GORASP1, NXT1, TOB2, DORIP1, RBM12, RYBP, ZNF473, ZNF800, COPRS, SYT1, MAGEA3, BSDC1, OSER1,
RP11-73B8.2, OXCT1, ZHX2, CHD1, ZNF136, HNRNPLL, FAM3C, MTMR9, ZBTB2, KANSL2, BAZ1B, SLC39A14, GREB1L, GNRH2, M6PR, ARL13B, MOSPD2, SYPL1, MAGEA2, USP12, PRKCI, CLEC4D, ILRUN, RP3-509L4.3, CD164,
CTB-23I7.3, OR9N1P, ZNF627, ARRDC4, MAGEC2, KRT8P33, PPP1R15B, ERF, MYO1H, KDELR2, RBBP4, USP36, XRCC3, ZFP62, RNF114, EYA3, SLC25A1P5, MAPRE1, SCYL2, GOLGA6L3P, CDR2, EPHA5, SYNJ1, GPBP1L1, BCLAF1,
ARMCX2, ZNF300, MAGEA2B, RP11-30L15.4, HMGB1P24, CLDND1, NBPF26, ZBTB21, CWC22, LRRC40, DSCR8, TMEM167B, CTD-2540L5.9, ETF1, KLHL15, NTS, FRAT2, RP11-635N19.2, CCDC186, DGKI, RP11-2H8.4, LSMEM1, FEM1C, TMED10, TOB1,
HNRNPA1P47, RP11-1070B7.2, ZNF35, MEX3C, AK2, RP11-58A17.2, NCR3LG1, UHRF2, PAGE2, TIFA, RPS6KA3, CTD-2207L17.1, GMEB2, PER3, FKBPL, SERINC1, B3GNTL1P1, ZNF324, FNDC3B, ARL4D, RP11-142L4.2, SRPK2, GON7, PPTC7, TIPARP,
RPL23AP31, BORCS6, ARRDC3, PI4K2A, SYS1, TET1P1, NOP56P3, TPPP2, HIF1A, FN3KRP, LCORL, ZNF600, MYSM1, ZNF787, UTP14C, SPAG9, RAB8B, KCTD7, NUFIP2, CYP7A1, TPRG1L, SPACDR, POFUT2, RRAGD, DYRK3
